GO term: steroid biosynthetic process
Species: Bos taurus
Database: Gene Ontology annotations
Description: The chemical reactions and pathways resulting in the formation of steroids, compounds with a 1,2,cyclopentanoperhydrophenanthrene nucleus; includes de novo formation and steroid interconversion by modification.
Identifier: GO:0006694
Synonyms: steroid anabolism; steroid biosynthesis; steroid formation; steroid synthesis; steroidogenesis
Parent terms: is a steroid metabolic process; is a lipid biosynthetic process
Child terms with annotated genes: sterol biosynthetic process (18); vitamin D biosynthetic process (3); testosterone biosynthetic process (1); steroid hormone biosynthetic process (21)
Aspect: biological process
Evidence codes: IBA biological aspect of ancestor; IDA direct assay; IEA electronic annotation; ISS sequence or structural similarity; TAS traceable author statement

Genes annotated directly (8):
- CYP21A2 (cytochrome P450 family 21 subfamily A member 2): involved in, IDA PMID:25855791; IEA
- CYP51A1 (cytochrome P450 family 51 subfamily A member 1): involved in, IEA; ISS
- FDX1 (ferredoxin 1): involved in, TAS PMID:9551550
- FDXR (ferredoxin reductase): involved in, IBA
- HSD17B3 (hydroxysteroid 17-beta dehydrogenase 3): involved in, IBA
- HSD3B1 (hydroxy-delta-5-steroid dehydrogenase, 3 beta- and steroid delta-isomerase 1): involved in, IEA; IBA
- LSS (lanosterol synthase): involved in, IEA; ISS
- STAR (steroidogenic acute regulatory protein): involved in, IEA; IBA

Genes annotated directly: involved in, IEA (8):
- A0AAA9SJ06
- FDFT1 (farnesyl-diphosphate farnesyltransferase 1)
- G3X6I9
- HSD17B7 (hydroxysteroid 17-beta dehydrogenase 7)
- HSD3B7 (hydroxy-delta-5-steroid dehydrogenase, 3 beta- and steroid delta-isomerase 7)
- NSDHL (NAD(P) dependent steroid dehydrogenase-like)
- SDR42E1 (short chain dehydrogenase/reductase family 42E, member 1)
- SDR42E2 (short chain dehydrogenase/reductase family 42E, member 2)

Further genes annotated to more specific terms (33):
ARV1 CYP11A1 CYP11B1 CYP17A1 CYP19A1 CYP27A1 CYP27B1 CYP2R1 DHCR24 DHCR7 DHRS11 EBP F1MU47 FDPS G6PD HMGCR HSD17B1 HSD17B12 HSD17B6 HSD17B8 INSIG1 INSIG2 LBR LOC787628 MED1
MVD MVK PMVK RDH8 SQLE SRD5A1 SRD5A2 TM7SF2
